GO term: beta-endorphin receptor activity
Species: Canis lupus familiaris
Database: Gene Ontology annotations
Description: Combining with beta-endorphin, and transmitting the signal across the membrane by activating an associated G-protein. Beta-endorphin is a peptide, 31 amino acids long, resulting from processing of the precursor proopiomelanocortin (POMC).
Identifier: GO:0004979
Parent terms: is a melanocortin receptor activity; is a G protein-coupled opioid receptor activity; is a neuropeptide receptor activity
Aspect: molecular function
Evidence codes: IBA biological aspect of ancestor; IEA electronic annotation

Genes annotated directly (1):
- OPRM1 (opioid receptor mu 1): enables, IEA; IBA
